Organism: Homo sapiens
Source: Gene Ontology annotations
Aspect: molecular function
Evidence codes: IC inferred by curator; IDA direct assay; IEA electronic annotation; TAS traceable author statement

Genes annotated directly (3):
- STRA6: enables, IDA PMID:21901792; IEA
- RBP4 (retinol binding protein 4): enables, IC PMID:571335; IEA
- ABCA4 (ATP binding cassette subfamily A member 4): enables, TAS

GO term: retinol transmembrane transporter activity
Enables the transfer of retinol from one side of a membrane to the other. Retinol is vitamin A1, 2,6,6-trimethyl-1-(9'-hydroxy-3',7'-dimethylnona-1',3',5',7'-tetraenyl)cyclohex-1-ene, one of the three components that makes up vitamin A.
Identifier: GO:0034632
Synonyms: vitamin A1 transporter activity
Parent terms: is a alcohol transmembrane transporter activity; is a vitamin transmembrane transporter activity; is a lipid transmembrane transporter activity
